# NONMMUG031632

Organism: Mus musculus
Source: miEAA, NPInter mature

microRNAs (2):
- mmu-miR-6361
- mmu-miR-6369
